Disease: Albuminuria
Species: Rattus norvegicus
Database: Rat Genome Database disease ontology annotations
Description: The presence of albumin in the urine, an indicator of KIDNEY DISEASES.
Identifier: DOID:9001542
Synonyms: Albuminurias
Parent terms: is a proteinuria
Evidence codes: IAGP association of genotype and phenotype; IDA direct assay; IEP expression pattern; IMP mutant phenotype; ISO sequence orthology

Genes annotated directly (80):
- Ren (renin): ISO from CTD PMID:12414515
- Alox12 (arachidonate 12-lipoxygenase, 12S type): ISO PMID:18640486
- Il1b (interleukin 1 beta): ISO PMID:23103566
- Cd38 (CD38 molecule): ISO from CTD PMID:21992601
- Epo (erythropoietin): ISO PMID:16921186
- Rab38<em1Mcwi>: IAGP PMID:23291471
- Il6 (interleukin 6): ISO from CTD PMID:17167242
- Ptgs2 (prostaglandin-endoperoxide synthase 2): ISO from CTD PMID:17890881
- Edn1 (endothelin 1): IEP PMID:20666571
- Ace (angiotensin I converting enzyme): ISO PMID:1336356; ISO from CTD PMID:23733546 | treatment, IMP PMID:16902320
- Lipc (lipase C, hepatic type): ISO PMID:8666151
- Mir322 (microRNA 322): ISO from CTD PMID:24223694
- Mthfr (methylenetetrahydrofolate reductase): susceptibility, ISO PMID:22554825
- Rag1<em2Mcwi>: IMP PMID:23364523
- Trpc5 (transient receptor potential cation channel, subfamily C, member 5): ISO PMID:24231357
- Ctsb (cathepsin B): IDA PMID:19023196
- Gnaq (G protein subunit alpha q): ISO from CTD PMID:16267159
- Mmp9 (matrix metallopeptidase 9): onset, ISO PMID:9774113
- Rab38 (RAB38, member RAS oncogene family): IAGP PMID:15758045; IAGP PMID:23291471
- Nck2 (NCK adaptor protein 2): ISO from CTD PMID:19443634
- Casp1 (caspase 1): ISO from CTD PMID:22647887
- Umod (uromodulin): ISO from ClinVar PMID:25741868
- Ctsl (cathepsin L): IDA PMID:19023196
- Cubn (cubilin): ISO from ClinVar
- Agt (angiotensinogen): ISO from CTD PMID:12414515; ISO from GAD PMID:15118671
- Serpine1 (serpin family E member 1): ISO PMID:9201602
- Alb (albumin): IEP PMID:15102963; ISO PMID:19414946
- Nphs2 (NPHS2 stomatin family member, podocin): ISO from CTD PMID:15684566
- Mir155 (microRNA 155): ISO from CTD PMID:24223694
- Igf1 (insulin-like growth factor 1): susceptibility, ISO PMID:16645019
- Lepr (leptin receptor): ISO from CTD PMID:17065336
- Nck1 (NCK adaptor protein 1): ISO from CTD PMID:19443634
- Pdpn (podoplanin): IEP PMID:18199599
- Csf1 (colony stimulating factor 1): treatment, IDA PMID:8573750
- Drd1 (dopamine receptor D1): ISO PMID:17353515
- Adm (adrenomedullin): ISO PMID:19424162
- Tnf (tumor necrosis factor): ISO from CTD PMID:17167242
- Ppargc1a (PPARG coactivator 1 alpha): ISO PMID:22684233
- B2m (beta-2 microglobulin): ISO PMID:18469311
- Sh2b3 (SH2B adaptor protein 3): IMP PMID:25776069
- Cp (ceruloplasmin): ISO from CTD PMID:21752484
- Serpinf1 (serpin family F member 1): treatment, ISO PMID:16731830
- Ager (advanced glycosylation end product-specific receptor): ISO PMID:20627935; ISO PMID:21607631 | treatment, IDA PMID:21796806
- Ciita (class II, major histocompatibility complex, transactivator): ISO PMID:17183695
- Spp1 (secreted phosphoprotein 1): IEP PMID:18443355
- Nr4a1 (nuclear receptor subfamily 4, group A, member 1): IMP PMID:24722447
- Nr4a1m1Mcwi: IMP PMID:24722447
- Pycard (PYD and CARD domain containing): ISO from CTD PMID:22647887
- Retn (resistin): ISO PMID:20203628
- Akr1b1 (aldo-keto reductase family 1 member B1): ISO PMID:12166624
- Vcam1 (vascular cell adhesion molecule 1): ISO PMID:18299691
- Sod2 (superoxide dismutase 2): ISO from CTD PMID:17942768
- Ggt1 (gamma-glutamyltransferase 1): ISO PMID:15890893
- Cyp11b2 (cytochrome P450, family 11, subfamily b, polypeptide 2): IMP PMID:15939810
- Cst3 (cystatin C): ISO PMID:19596469
- Shc1 (SHC adaptor protein 1): ameliorates, IMP PMID:27270176
- Nek8 (NIMA-related kinase 8): ISO from ClinVar PMID:25741868
- Ccl4 (C-C motif chemokine ligand 4): ISO PMID:21113841
- Havcr1 (hepatitis A virus cellular receptor 1): ISO PMID:21630304
- Mir145 (microRNA 145): ISO from CTD PMID:24223694
- Rag1 (recombination activating 1): IMP PMID:23364523 | ameliorates, IMP PMID:23364523
- Trpc3 (transient receptor potential cation channel, subfamily C, member 3): IEP PMID:19887786
- Ins2 (insulin 2): ISO from CTD PMID:29420703; ISO from CTD PMID:9861226
- Lrp2 (LDL receptor related protein 2): IDA PMID:12121845
- Myh9 (myosin, heavy chain 9): ISO PMID:19153477
- Sh2b3<em1Mcwi>: IMP PMID:25776069
- Gpc5 (glypican 5): ISO from CTD PMID:21441931
- Tmem63c (transmembrane protein 63c): IEP PMID:30900988
- Mir130a (microRNA 130a): ISO from CTD PMID:24223694
- Col4a5 (collagen type IV alpha 5 chain): ISO from ClinVar PMID:11223851
- Tslp (thymic stromal lymphopoietin): ISO from CTD PMID:17686814
- Fbn1 (fibrillin 1): ISO PMID:16380460
- Shc1<em4Mcwi>: ameliorates, IMP PMID:27270176
- F7 (coagulation factor VII): ISO PMID:8458188 | severity, ISO PMID:9187410
- Pth (parathyroid hormone): ISO PMID:23066118
- Trpc6 (transient receptor potential cation channel, subfamily C, member 6): IEP PMID:19887786; ISO PMID:21839714; ISO from CTD PMID:39226116
- Casr (calcium-sensing receptor): IDA PMID:19188910
- Rag1<em1Mcwi>: ameliorates, IMP PMID:23364523
- Crp (C-reactive protein): ISO PMID:20016210 | severity, ISO PMID:20710104
- Pon1 (paraoxonase 1): ISO PMID:16949520

Shown not to apply (1):
- F7 : no association, ISO PMID:8250495
